protein-N-terminal glutamine amidohydrolase activity (GO:0070773)
Homo sapiens, miEAA, GO Annotations indirect mature

microRNAs (5):
hsa-miR-192-3p, hsa-miR-193b-3p, hsa-miR-365a-3p, hsa-miR-365b-3p, hsa-miR-380-3p
